# nephrocalcinosis

Organism: Mus musculus
Source: Rat Genome Database disease ontology annotations
Evidence codes: IAGP association of genotype and phenotype; IMP mutant phenotype; ISO sequence orthology

A condition characterized by calcification of the renal tissue itself. It is usually seen in distal RENAL TUBULAR ACIDOSIS with calcium deposition in the DISTAL KIDNEY TUBULES and the surrounding interstitium. Nephrocalcinosis causes RENAL INSUFFICIENCY.

Genes annotated directly (35):
- Acta2 (actin alpha 2, smooth muscle, aorta): ISO from ClinVar PMID:15138499
- Adnp (activity-dependent neuroprotective protein): ISO from ClinVar PMID:25741868
- Agxt (alanine-glyoxylate aminotransferase): ISO from ClinVar PMID:10541294
- Ammecr1 (AMMECR nuclear protein 1): ISO from ClinVar PMID:25741868
- Atp1a3 (ATPase, Na+/K+ transporting, alpha 3 polypeptide): ISO from ClinVar PMID:14499619
- Atp6v0a4 (ATPase, H+ transporting, lysosomal V0 subunit A4): ISO from ClinVar PMID:12414817
- Brd4 (bromodomain containing 4): IAGP from MouseDO
- Clcn5 (chloride channel, voltage-sensitive 5): ISO from ClinVar PMID:25741868
- Cldn16 (claudin 16): ISO from ClinVar PMID:25741868
- Cldn19 (claudin 19): ISO from ClinVar PMID:25741868
- Cyp24a1 (cytochrome P450, family 24, subfamily a, polypeptide 1): ISO from ClinVar PMID:21675912
- Fbn1 (fibrillin 1): ISO from ClinVar PMID:25741868
- Hoga1 (4-hydroxy-2-oxoglutarate aldolase 1): ISO from ClinVar PMID:21896830
- Insr (insulin receptor): ISO from ClinVar PMID:25741868
- Kcnj1 (potassium inwardly-rectifying channel, subfamily J, member 1): ISO from ClinVar PMID:10611379
- Kcnq4 (potassium voltage-gated channel, subfamily Q, member 4): ISO from ClinVar PMID:25741868
- Klhl7 (kelch-like 7): ISO from ClinVar PMID:25741868
- Mpv17 (MpV17 mitochondrial inner membrane protein): ISO from ClinVar PMID:23714749
- Neurog3 (neurogenin 3): ISO from ClinVar PMID:25741868
- Nsd2 (nuclear receptor binding SET domain protein 2): ISO from ClinVar PMID:23823660
- Ocrl (OCRL, inositol polyphosphate-5-phosphatase): ISO from ClinVar PMID:21031565
- Phex (phosphate regulating endopeptidase homolog, X-linked): ISO from CTD PMID:9430241
- Pkd1 (polycystin 1, transient receptor potential channel interacting): ISO from ClinVar PMID:22508176
- Polg2 (polymerase (DNA directed), gamma 2, accessory subunit): IAGP from MouseDO
- Pomc (pro-opiomelanocortin-alpha): ISO from CTD PMID:3017235
- Pth (parathyroid hormone): ISO PMID:23344571
- Sall1 (spalt like transcription factor 1): ISO from ClinVar PMID:28492532
- Slc12a1 (solute carrier family 12, member 1): ISO from ClinVar PMID:17998760
- Slc26a1 (solute carrier family 26 (sulfate transporter), member 1): ISO from CTD PMID:20160351
- Slc34a1 (solute carrier family 34 (sodium phosphate), member 1): IMP PMID:12674325; ISO from ClinVar PMID:16199547
- Slc34a3 (solute carrier family 34 (sodium phosphate), member 3): ISO from ClinVar PMID:16199547
- Slc3a1 (solute carrier family 3, member 1): ISO from ClinVar PMID:18947684
- Slc4a1 (solute carrier family 4 (anion exchanger), member 1): ISO from ClinVar PMID:11934690
- Spop (speckle-type BTB/POZ protein): ISO from ClinVar PMID:25741868
- Trmu (tRNA 5-methylaminomethyl-2-thiouridylate methyltransferase): ISO from ClinVar PMID:19732863

Genes annotated directly: ISO from ClinVar (4):
Kmt2a Tbce Cacna1d Nexmif

Further genes annotated to more specific terms (2):
- Fam20a (FAM20A, golgi associated secretory pathway pseudokinase)
- Pik3r1 (phosphoinositide-3-kinase regulatory subunit 1)

Identifier: DOID:12679
Synonyms: kidney disorder involving deposition of calcium and oxalate or phosphate in the renal tubules; nephrocalcinoses
Parent terms: is a calcinosis; is a kidney disease
Child terms with annotated genes: amelogenesis imperfecta type 1G (1); SHORT syndrome (1); low molecular weight proteinuria with hypercalciuric nephrocalcinosis (1); midface hypoplasia, hearing impairment, elliptocytosis, and nephrocalcinosis (1)
